Organism: Homo sapiens
Source: Harmonizome dataset CTD Gene-Chemical Interactions
Set type: chemical
Association: gene-chemical associations by manual literature curation
Measurement: association by literature curation

Genes (167):
ABL1, ACTB, AIFM1, AKT1, APP, AQP4, ATF2, ATP1A1, ATP7B, BAD, BCL10, BCL2L1, CALR, CAMK4, CANX, CASP1, CASP10, CASP12, CASP2, CASP3, CASP4, CASP5, CASP6, CASP7, CASP8,
CASP9, CAV1, CCNB1, CCND1, CCND2, CCND3, CDC25B, CDC27, CDC6, CDC7, CDH1, CDK4, CDK5, CDK6, CDK7, CDKN1C, CDKN2A, CELF1, CFL1, CHEK1, CHEK2, CLU, CNN1, CNP, CNTF,
CRKL, CSTA, CTNNA1, CTNNB1, CTNND1, CTSD, CYTH2, CYTH3, DAXX, DDC, DDIT3, DES, DIABLO, DMD, DUSP1, E2F1, EGF, EGFR, ERAP1, EZR, FN1, FOS, GAPDH, GFAP, GJA1,
GJB1, GLS, GLUL, GRB2, GRIN1, GRIN2A, GRIN2B, GRIN2C, GUCY1A1, GUCY1B1, HAT1, HDAC1, HDAC2, HDAC4, HMOX1, IL1B, INA, JUN, JUP, KAT2B, KIF3A, KRT13, KRT18, KRT19, KRT4,
KRT7, MAP1B, MAP1LC3A, MAP2, MAP2K2, MAPK1, MAPK3, MAPK7, MAPT, MBP, MCL1, MDM2, MEF2D, MYC, MYH2, MYO5A, NADSYN1, NCSTN, NEDD8, NEFH, NEFM, NFKBIA, NGFR, NOS1, NOS2,
NOS3, NPR1, NPR2, PARP1, PARVA, PLA2G5, PLCG1, PLIN1, PRKCA, PRKCB, PRKCG, PTEN, PTK2, PTK2B, RAF1, RAN, S100B, SGK1, SLC39A4, SLC4A4, SMAD4, SNAP25, SNCA, SNCB, SOD2,
SP1, STMN1, STX1A, SUV39H1, SYT1, TH, TOP1, TP53, TP63, TPH1, TPM1, TSPO, TUBB1, TUBB3, TUBB4A, TUBG1, VCL

Set: Ammonium Chloride
An inorganic chloride that has formula ClH4N. (Chemical Entities of Biological Interest Ontology, CHEBI_31206)
Link: http://ctdbase.org/detail.go?type=chem&acc=D000643
